Organism: Saccharomyces cerevisiae S288C
Source: Saccharomyces Genome Database phenotype annotations

Genes whose perturbation gives this phenotype (5):
- RAS2 (Ras family GTPase RAS2): activation, classical genetics, nutrient limitation, decreased efficiently of arrest in G1 phase PMID:17710147
- RAD53 (serine/threonine/tyrosine protein kinase RAD53): reduction of function, classical genetics, nutrient limitation, decreased efficiently of arrest in G1 phase PMID:17710147
- RIM15 (protein kinase RIM15): null, classical genetics, nutrient limitation, arrest less efficiently in G1 phase PMID:17710147
- MEC1 (protein kinase MEC1): reduction of function, classical genetics, nutrient limitation, decreased efficiently of arrest in G1 phase PMID:17710147
- CLN3 (cyclin CLN3): overexpression, classical genetics, nutrient pre-depletion, decreased efficiently of arrest in G1 phase, often arresting in S phase PMID:17710147

Further genes annotated to more specific terms (1):
ARP4

Phenotype: cell cycle progression in G1 phase: increased
Progression of cells through the G1 or first gap phase of the mitotic cell cycle, the interval between the completion of mitosis and the beginning of DNA synthesis.
Child terms with annotated genes: cell cycle progression in G1 phase: increased (sirolimus) (1)
